Hepatitis C virus SA13: curated Gene Ontology annotations
Source: UniProt-GOA
Evidence codes: ISS sequence or structural similarity

ATP hydrolysis activity (molecular function, GO:0016887)
- O91936 (Genome polyprotein): enables, ISS

ribonucleoside triphosphate phosphatase activity (molecular function, GO:0017111)
- O91936: enables, ISS

host cell cytoplasm (cellular component, GO:0030430)
- O91936: located in, ISS

host cell endoplasmic reticulum membrane (cellular component, GO:0044167)
- O91936: located in, ISS

host cell lipid droplet (cellular component, GO:0044186)
- O91936: located in, ISS

host cell mitochondrial membrane (cellular component, GO:0044191)
- O91936: located in, ISS

host cell mitochondrion (cellular component, GO:0033650)
- O91936: located in, ISS

host cell nucleus (cellular component, GO:0042025)
- O91936: located in, ISS

host cell plasma membrane (cellular component, GO:0020002)
- O91936: located in, ISS
